Therapeutic Target Database, successful target

Drugs by highest clinical status
Approved: Telotristat ethyl (modulator)

Function: Responsible for addition of the -HO group (hydroxylation) to the 5 position to form the amino acid 5-hydroxytryptophan (5-HTP), which is the initial and rate-limiting step in the synthesis of the neurotransmitter serotonin.
Class: Paired donor oxygen oxidoreductase
Synonyms: Tryptophan 5-monooxygenase; TPH
Gene: TPH1; TPH2
Target: Tryptophan hydroxylase (TPH)
